Disease: Ververi-Brady syndrome 1
Species: Homo sapiens
Database: Rat Genome Database disease ontology annotations
Description: A disorder characterized by mild developmental delay, mild intellectual disability and speech delay, and mild dysmorphic facial features. (OMIM)
Identifier: DOID:9009176
Synonyms: QRICH1-RELATED CONDITION; VERBRAS1
Parent terms: is a intellectual disability; is a syndrome; is a Facies; is a Developmental Disabilities
Evidence codes: IAGP association of genotype and phenotype

Genes annotated directly (1):
- QRICH1 (glutamine rich 1): IAGP from ClinVar; IAGP from OMIM; IAGP from ClinVar PMID:25741868; 2 more
